Set: hsa-miR-548ac
Species: Homo sapiens
Database: Harmonizome dataset TargetScan Predicted Nonconserved microRNA Targets
Link: http://www.targetscan.org/cgi-bin/targetscan/vert_70/targetscan.cgi?mirg=hsa-miR-548ac
Set type: microRNA
Association: target gene-microRNA associations predicted using nonconserved miRNA seed sequences
Measurement: association by computational motif search

Genes (1108):
PRKAR2B, FOXN2, INPP4A, TLE5, WWP1, TCERG1, COPS3, LRRK2, GPN3, PTGR2, ALKBH1, RPS20, CNTLN, EMP2, CYS1, HTATIP2, PLGRKT, SRP54, IER3IP1, SPATA31A1, TP53BP2, LHFPL3, RNLS, ODF2L, NUP98,
CCL28, POC1B-GALNT4, CCDC152, VCF2, PTPRZ1, TANK, MSH4, TMPRSS15, RP2, WNT5A, GALNT4, ZBBX, VKORC1L1, C6orf89, CCNYL1, TMC7, STOML2, CCDC34, SGO2, PARP11, RGPD1, ZNF614, PLPP2, SPATA31A7, NPRL3,
DOCK6, AGTPBP1, AKT1, ZNF468, SPATA31A3, SPATA31A5, SPATA31A6, PLAGL2, FSIP2, TCP11L2, GUCA1B, BBS9, ERI1, SUPT3H, IL6, ZNF28, L2HGDH, LRRCC1, PCDH11X, GPR82, IQGAP2, RPS27A, ACYP1, CHUK, SEMA4B,
PHF19, GIPC2, SBSPON, SYT4, FUBP3, RIF1, KIFC1, SMIM14, TICRR, SCN9A, LRRC18, ZCCHC10, THAP1, TNFRSF10A, CD55, HIPK2, CIPC, HOXD8, ZNF626, HOOK3, TLL1, ZNF781, OTUD7B, ZNF701, PCTP,
MAU2, PDCL3, GBA3, CLP1, TULP3, TNRC18, VCAM1, XIAP, ASAH1, SAR1B, LARP1B, NOL10, INPP5A, MMP12, EGLN1, CLLU1-AS1, SNX12, ACADM, SETD3, CCDC71L, FAM169A, MPZ, YIF1B, LARP4, ZNF695,
SMC1B, FBLN2, ALYREF, TNFSF11, LRRC37B, TES, BTLA, RAB1A, RALYL, CDH6, RBM18, STK40, KRT10-AS1, SLC25A16, BBS2, ARF4, ICE2, TRMT5, FHIP1A, RBM46, PPM1B, RCC1L, SYT10, INTS14, ANKRA2,
RASD1, SRPK2, RGMB, RBL2, CEP162, CPEB4, ENO4, PAXIP1, FANCA, FGA, MAP3K20, CTXN2, LRP2, LIMCH1, SGPL1, RFC5, AFAP1L2, SLC6A14, WDR44, KRT222, HDAC8, TRAPPC10, SLC13A1, CT55, PEDS1-UBE2V1,
TRIM24, DDX6, LDAH, ACTB, STARD9, ANKUB1, LAMP3, ARL6IP5, LRRC31, HMGB2, LIN54, EFEMP1, POLR1A, ITPA, ZNF160, CCDC191, MC2R, MPP7, EIF1AX, LGR4, SMO, ATF7, TNFAIP1, ANKRD34B, UBE2V1,
TSEN15, DCUN1D3, CEP295, ACTG1, QTRT1, ROBO1, CDH5, RETSAT, MLLT3, KIN, GOLGA6L9, UACA, FAM174A, PI4K2B, LEF1, UIMC1, PAK1IP1, PRR11, POLD3, CREBRF, LOC100507462, FYTTD1, ZNF680, GPSM2, LSM11,
OTUD1, CADM2, ZNF529, CRTAP, VPS13A, NLGN3, ZNF490, DND1, AFF2, YWHAG, PPIB, ZNF875, CKAP2, SPATA6, HMGCS1, ZNF547, VPS29, C12orf60, NAALADL2, CERS2, CNTF, CLIC2, TM2D1, ATP6V0A2, UBE2D1,
FBXO36, KPNA1, SLC68A1, TMEM158, UBR5, CCNC, CBR4, KLHL20, GLE1, LOXL2, SNX15, NEUROD1, SPINT2, MAGOHB, RPL31, SLC10A4, GYS2, TAX1BP1, BRI3BP, ZBTB37, MDM2, CA13, TPM3, G2E3, TSC22D2,
HDHD2, TMEM63B, KCNJ2, PID1, MCM9, WTAP, P4HA3, SCCPDH, NUAK1, STAM2, ALK, P3H1, CETN3, KLF11, ZDHHC13, KIAA0232, INO80C, HCN1, CCZ1, CDK7, RB1CC1, PLEKHA1, SMCHD1, CCDC127, IDS,
OSGEP, SOCS5, RNF182, ARLN, THBS1, TMEM263, NEDD4, ANO3, LDB3, PANK1, SUDS3, KRTAP2-4, ZNF830, SLC66A3, CCNI2, AMMECR1, PPID, EPHA2, MTCP1, COPS2, BUB3, ST6GAL2, MRPS16, TMEM50B, KRAS,
DCLK1, TRAPPC13, CNPY2, DNAJB12, EREG, MRPL43, RIOX2, CCNJ, PSPC1, SLC7A5, UBAP2L, PDE5A, RCC2, NELL1, SLC19A3, HOXD13, ELMOD2, MAP3K5, TP53, ZNF561, ERAP2, IFT80, RSPH1, RMI1, GPRIN3,
COQ7, DTNA, CCNE1, OXCT1, RPS6KA5, COX16, INIP, TDRD1, CXCL6, MYCT1, NCBP1, MARCHF7, CCL7, SPICE1, IQCC, CCNB2, CASP6, DHX57, SCG5, RNF212, SEPTIN8, SDHAF3, NUSAP1, RFXAP, LOX,
SYNJ2BP-COX16, STAC, MSX2, TLR2, BARX2, LAP3, RUBCNL, KIF5B, DHFR, SPATA31C2, SPATA31C1, SPCS2, ADGRG2, CHMP1B, NKAIN3, WNT3, CLMN, EEIG1, PGPEP1, SKIL, KATNBL1, PLAC8, RNF207, PIR, MAML1,
FBXL20, EMILIN1, THBD, PPP1R14C, CTBP1, RINT1, HOXD1, KLF2, LEPROT, PSMD1, SRCAP, PLSCR1, SULF1, PMP2, ALDH1L2, TAF9, GALNT11, DNAJB9, ALG10, DCAF17, ZNF648, RHOA, HOXB7, CTTN, GK,
PPP4R4, BTBD10, CPAP, SLC10A7, IKZF5, ZFAND6, CDC73, EIF1, ZBTB38, RPS6KA6, RAB23, RGL4, MED18, LARS1, TMEM100, MITF, CD164, MAGEA8, POPDC1, EXO1, MED20, C6orf62, SLC33A1, E2F1, GIGYF1,
BICD2, HMCN1, SMARCA2, CBLN4, FKRP, ALG10B, SOCS6, ARMC10, PHTF2, SLC18B1, RNF186, ZBTB21, AFG1L, TMEM170B, ABCA8, CD70, PELI1, ANO7, AHCYL2, YPEL5, BMPR1A, RAB6A, IFT70A, TFAP4, NCOA7,
NCOA5, CFAP65, TTC14, SFRP1, CLSPN, AEBP2, SVBP, LOC100506688, PRMT2, KLHDC10, FAM193B, ZNF623, CAMK2D, LRRIQ3, BPI, UBE3C, TBC1D12, KLHL8, EXTL2, FAM8A1, HIF3A, CSNK1G3, SPG7, LRRC47, NUFIP2,
CCSAP, AKAP11, FZD6, ABCA10, SHTN1, SUPT7L, TMX3, DAZAP1, PRXL2A, FAM114A2, KCTD5, LANCL3, SPIN3, NLRP4, LOXL1, PDE8A, POLE4, SIMC1, TRIB2, ZNF804A, TERF1, ZNF347, MGARP, ANKRD34C, HBS1L,
DENND5A, FKTN, SIKE1, DCDC1, DUSP10, ANKEF1, TRPC3, TMT1A, ARPC1A, FIGNL1, RCOR3, ZMAT1, ZNF583, PRKAG2, ATP6AP2, RBM34, NKX2-1, IFIT2, LRRC8C, COG6, PGRMC1, TRMT11, RTL8A, OCLN, VASP,
SLC1A1, PRR14L, BZW1, TRAPPC3L, BEND4, NIN, FZR1, BTBD3, GGA1, VPS13C, GAGE1, GLDC, TRIM6, MRPS17, LSM5, PLCD3, ZNF493, PDE7A, SLC4A7, MKNK2, ADARB2, WWC2, ABL1, ATAD2, NRK,
TSLP, IGFBP3, ABCG1, COIL, AK9, SLC7A8, SLITRK4, CGGBP1, MMP7, C18orf54, LACTB, PARPBP, TTC33, TTC32, SLX1A, SLX1B, PPP1R3G, PYGL, BAMBI, ANGPTL2, RIGI, IFT57, BOD1L1, PRDX6, FXYD7,
EN2, CENPQ, INTS7, PHF5A, SDK1, CLCN4, ZFAND4, GRPEL2, CDK17, CDK14, FERMT1, CR1, CD69, RPS6KA3, GSG1, OFD1, C1GALT1C1, FABP3, CRLS1, MSN, NUDT3, DCUN1D2, MAP7D3, NEK1, LNP1,
ADAMTS2, TMEM225, CYB5R4, CFL2, ZNF850, SPDYE1, ARGLU1, RPL10, IVNS1ABP, PLCB1, TCF20, TNPO3, SYT16, STRN3, SDR16C5, TYW3, ARMC8, GCK, ZSCAN30, JADE1, RPS10-NUDT3, SPCS3, PANK3, ARID1B, GCNT4,
RAB33B, SYT6, KCTD16, SMU1, BLOC1S6, IPMK, FCHSD2, YWHAE, SCUBE2, NASP, TLR10, CLEC4D, TAF7L, COMMD10, ARG2, ERO1B, DCAF6, TMEM68, RAD51B, CDC20B, NSUN6, ARHGAP21, ARHGAP29, FLVCR1, MSL2,
ZNF816-ZNF321P, PDCD4, UBE4A, DDX5, IFT38, SMG7, GEMIN8, RPE, ALDH1A3, EYA4, MYO9B, FBN2, TP53TG3, SMIM7, SERPINF2, ELK4, ASCC1, TP53TG3B, APEX1, KTN1, RAP2B, GPR137B, ZNF800, SBNO1, WDTC1,
CNTNAP2, QKI, RBPJ, TRIM36, CCDC112, ZNF90, FPR2, SPDYE5, DDX46, LSM14A, SNX24, GSTCD, FAS, CHTOP, RASAL2, GKN1, CLDN23, POP1, MYB, F5, USP48, SPRY1, SAFB, ASXL1, LSAMP,
POGZ, GARRE1, WNK3, RWDD2A, RNASEH2B, DMRTA1, CRACD, SIAH1, TWSG1, HELZ, IL19, DENND2A, NSD3, TNFRSF21, CDH13, TMED5, EEA1, ZNF706, LDLR, LRRC40, TASP1, TMEM107, PREPL, UNC79, DFFB,
CYBB, BAG5, WDFY1, PHF21B, CD84, CAPZB, SLC25A21, STK32B, PFKFB2, NCK1, RETREG1, KIAA1191, CAMSAP2, TMEM123, HMGN3, MCU, ATF2, TRPV1, FRA10AC1, MFAP1, ZNF880, OLFM1, SLC25A41, CASP3, CASP1,
UNC13C, SLC35G1, RGS7BP, NUP54, CELF1, IGFL2, MAP9, ARHGEF7, RNF10, ATM, TMEM229A, FEZ2, GNAI3, POMP, WDR33, TLE4, CCDC14, DIPK2B, BIK, CDC37L1, STXBP6, PHKA1, RUNX1, TEX2, ASIC2,
TRMT1L, MRAP2, SLC60A1, MELTF, HUS1, TSTD2, PAQR9, MEAF6, USP9X, SSX2IP, FSD1L, STIP1, TMTC2, PBK, KLF9, MTFR1, QNG1, PSAP, FBXO30, DTWD2, ACVR2A, PDCD7, MGST2, PARG, SLC7A2,
RRAS2, TTC31, CAST, RARRES1, GALNT1, KIF1B, MMRN1, KAT2B, OSBPL10, ATP2A2, MPL, PPP1R2, B3GNT4, PLK2, COX18, COX15, B3GALNT1, SENP3, COXFA4, FMN2, AKIP1, SLC30A7, GCSH, PRKAB2, DCUN1D5,
MARCHF2, UTP15, TCF7L1, IFNAR1, TNKS, PGAM5, CD1E, NIPSNAP3B, ZSCAN5B, TGFBR3, VMA22, CISD1, AKAP17A, FSIP1, SEC61G, GDA, DMC1, PDE12, CEMIP2, IWS1, EGF, RBM47, PPM1D, TBC1D7, ZNF267,
NBPF11, TRPC1, PLEKHA3, SATB2, BRIP1, NPY2R, PPT1, OR2C3, ZNF418, KCTD10, NR5A2, USP15, KBTBD7, SAMD8, TTC19, TLCD5, GART, FRAT1, KLF5, PHF21A, ADNP2, ZNF549, SALL1, GPBP1, UHRF1,
PAWR, UBL3, UTP3, ASAP1, OLR1, ACBD5, DEK, BOLL, DHRS7C, IRF2BP1, CTNND2, TRPM7, GRIK1, ZNF483, ST8SIA1, PROM2, BTF3L4, XTBD1, ZFP36L2, OXT, NMNAT3, STC1, HYCC1, GPD1L, CIT,
FBXW2, SH3RF1, ECHDC1, TNFSF10, MED14, GLCE, KRCC1, SLC25A46, ZBTB46, LSM1, EGFL6, SEMA6B, KMT2D, ENAM, VCPKMT, COL4A3, COL4A1, CCDC117, PTPRR, DNMT3A, SNRPA, RALGPS2, PCDHB14, INO80E, MMGT1,
MORF4L1, ANLN, ARHGEF38, TBX4, GUCY1A1, CNOT7, GCFC2, PCMTD1, DAP3, TMEM43, OPA1, TDG, SLC35F2, SLC25A30, PDCD1LG2, PTHLH, ARL13A, ZNF273, KDM2A, SPRED1, KLK4, THYN1, EGR1, DST, SCARF1,
TADA3, MIEF2, C5orf24, DNA2, ARHGAP20, RND3, INSR, FOXP2, CHN2, PPP2R1B, FOXO1, WDR70, RABL6, RAD21, KAZN, FUT8, HTR4, SMG8, KCTD8, CRYBG2, GRM1, PRR27, POLR1H, RAC1, BMP6,
FN1, TBC1D4, ATG16L1, TCIM, CUBN, TNFRSF9, GFPT1, CXCL8, RBM3, CCSER1, KBTBD6, OSBPL6, SS18, C4orf46, MYBL1, PIGK, NUCLEOLIN, LRFN4, TMEM9B, MYH15, KIAA0586, HSDL1, SOCS4, ITPR2, EOGT,
PBRM1, SLC35A3, KDM4C, SERAC1, DENND11, BCL11B, ZNF721, PSPH, CHMP3, NKAIN1, NUCKS1, EEIG2, SSBP4, CDK2AP1, CAB39, YBX1, PDGFC, VAV2, ROCK2, GRIA4, MAD2L1, EGR4, RMDN1, LIN7C, ANP32B,
RAB5B, KIF3A, BUD13, LUC7L, UBE3A, CXCR4, HSD17B13, CEBPG, CERS3, SMAD6, CDC5L, ZNF135, TFAP2C, MET, CPD, CDH2, JPH1, PTBP3, PDGFA, GABRG3, RNF146, POLK, GTPBP10, SETD7, LHX1,
RETREG3, TCFL5, TLK1, SLC5A12, SNTB1, RNF103-CHMP3, OTULINL, ADTRP, LINC02693, PSD3, ZNF491, PDE6D, ARAP2, BAZ1B, ABCC4, KDM3B, ATP13A3, DDX60L, GNAI2, INO80D, FYB1, PRKCI, TLR5, NAV1, PCBP2,
CDS2, GON7, MTMR11, ELOC, SAMD12, MAGI2, PAPOLG, NOM1
